negative regulation of glial cell apoptotic process
Homo sapiens, Harmonizome dataset GO Biological Process Annotations 2023

Any process that stops, prevents, or reduces the frequency, rate, or extent of glial cell apoptotic process. (Gene Ontology, GO_0034351)

Link: http://amigo.geneontology.org/amigo/term/GO_0034351
Set type: biological process
Association: gene-biological process associations from curated gene annotations
Measurement: association by literature curation

Genes (8):
- PRKCD (protein kinase C delta)
- CCL2 (C-C motif chemokine ligand 2)
- PRKCI (protein kinase C iota)
- PRKCA (protein kinase C alpha)
- PRKCH (protein kinase C eta)
- DLL1 (delta like canonical Notch ligand 1)
- GAS6 (growth arrest specific 6)
- TREM2 (triggering receptor expressed on myeloid cells 2)
